Organism: Mus musculus
Source: miEAA, NPInter mature

microRNAs (11):
- mmu-miR-136-3p
- mmu-miR-1895
- mmu-miR-1930-5p
- mmu-miR-293-3p
- mmu-miR-344d-3p
- mmu-miR-344e-3p
- mmu-miR-381-3p
- mmu-miR-410-3p
- mmu-miR-539-3p
- mmu-miR-669c-5p
- mmu-miR-872-3p

microRNA set: Msl2
